Organism: Homo sapiens
Source: Harmonizome dataset PFOCR Pathway Figure Associations 2024
Set type: pathway
Association: protein-pathway associations extracted from figures in published literature
Measurement: association by literature curation

Genes (10):
- CDC42 (cell division cycle 42)
- EGR1 (early growth response 1)
- ETS1 (ETS proto-oncogene 1, transcription factor)
- PAK2 (p21 (RAC1) activated kinase 2)
- RAC1 (Rac family small GTPase 1)
- RHO (rhodopsin)
- SP1 (Sp1 transcription factor)
- TAB1 (TGF-beta activated kinase 1 (MAP3K7) binding protein 1)
- TAB2 (TGF-beta activated kinase 1 (MAP3K7) binding protein 2)
- TGFBR1 (transforming growth factor beta receptor 1)

Gene list: PMC1804347__F4
Systemic sclerosis: a prototypic multisystem fibrotic disorder (Pathway Figure Optical Character Recognition, )
Study: PMC1804347
Link: https://pfocr.wikipathways.org/figures/PMC1804347__F4.html
